Organism: Homo sapiens
Source: CellMarker 2.0
Tissue: Tonsil
Condition: normal

Marker genes (2):
- CXCR5 (C-X-C motif chemokine receptor 5): experiment (PMID 31264971)
- PDCD1 (programmed cell death 1): reported as PD-1; experiment (PMID 31264971)

Cell type: T follicular helper cell, Tonsil
Cell Ontology: CL:0002038
Papers: T follicular helper cells in human efferent lymph retain lymphoid characteristics. The Journal of clinical investigation 2019 (PMID 31264971)
